Organism: Mus musculus
Source: miEAA, miRTarBase mature

microRNAs (2):
- mmu-miR-709
- mmu-miR-742-3p

microRNA set: Smim7
